GO term: glyceraldehyde-3-phosphate biosynthetic process
Species: Arabidopsis thaliana
Database: Gene Ontology annotations
Description: The chemical reactions and pathways resulting in the formation of glyceraldehyde-3-phosphate, an important intermediate in glycolysis.
Identifier: GO:0046166
Synonyms: glyceraldehyde 3-phosphate biosynthesis; glyceraldehyde 3-phosphate biosynthetic process; glyceraldehyde-3-phosphate anabolism; glyceraldehyde-3-phosphate biosynthesis; glyceraldehyde-3-phosphate formation; glyceraldehyde-3-phosphate synthesis
Parent terms: is a glyceraldehyde-3-phosphate metabolic process; is a aldehyde biosynthetic process; is a organophosphate biosynthetic process; is a carbohydrate derivative biosynthetic process
Aspect: biological process
Evidence codes: IBA biological aspect of ancestor; IDA direct assay

Genes annotated directly (2):
- TPI (triosephosphate isomerase): involved in, IBA
- TIM (triosephosphate isomerase): acts upstream of or within, IDA PMID:20097871 | involved in, IBA
